Transcription factor: ZNF845 (zinc finger protein 845)
Species: Homo sapiens
Database: ChEA3 tissue library, fibroblast
Content: genes co-expressed with the factor in samples of this tissue

Co-expressed genes (300):
NUP155, ZNF525, G3BP1, RPL19P18, AC108059.1, MED28P4, SP4, ICE1, PANK3, SOCS5P4, H1-3, ZNF121, DCP2, YES1, CEP192, RP11-255H23.2, LTN1, FAM169A, LRPPRC, USP9X, ZNF43, XRCC5, DHX15, SET, ZNF92,
ZNF850, RPL7AP12, MSH2, PPP1CC, ZNF644, MIB1, NPM1, GRK3, ZNF714, ZNF146, ZNF730, H1-5, ANAPC1, USP37, RBM12, HAUS6, UBA2, NUP205, PIK3C2A, IQCH, HIGD1AP5, H2BC9, WAPL, RBM27, NUFIP2,
ARL5B, KLHL23, NUCKS1, ZNF107, PRKCQ, TC2N, H1-4, ZNF678, XPO1, MSH6, H2BC14, ALMS1, MED13, CECR2, RP5-862P8.2, AZIN1, ARPP19, FOXN2, CSE1L, AGPAT5, PPM1B, HSP90AB1, RIF1, KDM6A, FHIP1A,
P2RY1, ORC1, NUDT21, CTD-2561J22.2, HSPD1, LIN28A, H1-2, HEATR1, SMAD5, ZNF551, H2BC18, TAF4B, GCNT2, ARL6, PPP4R2, RESF1, VMA21, WNK3, MRPS30, PRKDC, CXADR, WDHD1, RLIM, BNIP3P9, ZNF695,
HLTF, MATR3, ACTG1P18, GINS1, POLR3G, ZNF732, LARS1, MDN1, N4BP2, JMJD1C, H2BC8, CD2AP, TFAM, SMARCA5, ZFP42, G3BP2, SP3, KNTC1, RIMKLB, PARG, TMPO, BLM, FIGNL1, EIF4B, LIN28B,
RMND5A, PPP1R16B, TET1, JARID2, ZNF681, SALL2, LRBA, RFC1, EPB41L4B, CCT6A, CCDC88C, HMGCR, FAM131B, GPBP1L1, ZC4H2, RP4-728D4.3, KDM1A, RPS6KA1, SINHCAF, CEBPZ, TASOR, ZNF558, VWDE, H2AC17, TRIM71,
DEK, BEND4, TRIM37, STRBP, ADGRV1, PPAT, USP28, PTBP3, RBM15, STK26, CCNB1IP1, PRKCI, SALL4, CORO2A, RNMT, AIF1L, MED12L, ERCC6L, HASPIN, NUP153, CCT5, DNA2, CRKL, FZD3, PAWR,
PWWP2A, GPBP1, LRRC8B, CENPI, GRID2, F11R, PPP6R3, RP11-313J2.1, CDC14A, BTAF1, UBE3A, PHF14, SELENOI, SEPHS1, OPA1, IGF2BP1, DDX6, ZBTB44, RIMS4, GMPS, PLA2G3, H2AC11, KIF21B, RFWD3, H2AC13,
TUNAR, CDCA7L, PIKFYVE, KLHL11, POLR2B, MAPK6, SUPT16H, MTRNR2L11, RP11-15H20.8, BACH1, ZNF770, PLK4, LDHB, SMCHD1, PIM2, DESI2, MBTD1, TTI1, CD24, TGIF2, RANBP2, PLS1, NANOG, SRSF1, AASS,
H3C7, KLKB1, NLN, ATL2, FBXW11, C21orf91, POLA1, USP44, SORL1, CTNNB1, IGF2BP3, TUBB2B, RPL17P1, MTX3, SKP2, DIDO1, ZNF738, AGPS, ZNF460, ZNF724, TOP2B, DCLRE1A, ACVR2B, LIG3, PHLPP1,
RBM12B, MTRNR2L1, HELLS, POMK, CBX5, CRIPTO, WDR75, ESRP1, ZNF462, RP11-73B8.2, GID8, PRKD3, ACER2, ENTREP1, ZNF24, PDE7A, PPP4R3A, H2BC10, H3C11, DDX18, PRIM1, LTA4H, LCK, DUTP6, VASH2,
ARHGAP19, LRATD2, BRWD1, AKR7A2P1, CHML, N4BP3, ATF7IP, U2SURP, CCNT1, TOPBP1, SEMA6A, RAB3IP, ZNF322, ZNF195, RPL37P3, BRWD3, XRN2, RAB8B, PSIP1, L1TD1, CRIP3, CNOT1, PALS2, CHD7, RLF
